Purkinje myocyte development
Sus scrofa, Gene Ontology annotations

The process whose specific outcome is the progression of a Purkinje myocyte over time, from its formation to the mature structure. The Purkinje myocyte (also known as cardiac Purkinje fiber) is part of the cardiac conduction system that receives signals from the bundle of His and innervates the ventricular cardiac muscle.

Identifier: GO:0003165
Synonyms: cardiac Purkinje fiber development
Parent terms: is a ventricular cardiac muscle tissue development; part of His-Purkinje system development
Aspect: biological process
Evidence codes: IEA electronic annotation

Genes annotated directly (1):
- IRX3 (iroquois homeobox 3): involved in, IEA
